GO term: protein secretion by platelet
Species: Mus musculus
Database: Gene Ontology annotations
Description: The regulated release of proteins by a platelet or group of platelets.
Identifier: GO:0070560
Parent terms: is a protein secretion; is a establishment of localization in cell; is a exocytic process; part of platelet degranulation
Aspect: biological process
Evidence codes: IMP mutant phenotype

Genes annotated directly (1):
- Plek (pleckstrin): involved in, IMP PMID:19190246
